myofibrillar myopathy 9
Homo sapiens, Alliance of Genome Resources disease annotations

A myofibrillar myopathy characterized by adult onset of slowly progressive muscle weakness involving the diaphragm and resulting in respiratory insufficiency that has material basis in heterozygous mutation in the TTN gene on chromosome 2q31.

Identifier: DOID:0111188
Synonyms: distal myopathy with early respiratory failure, autosomal dominant; Edstrom Myopathy; hereditary inclusion body myopathy with early respiratory failure; Hereditary Myopathy with Early Respiratory Failure; HIBM-ERF; HMERF
Parent terms: is a myofibrillar myopathy; is a respiratory failure; is a distal myopathy
Evidence codes: IAGP association of genotype and phenotype

Associated genes (1):
- TTN (titin): implicated, IAGP
